lymph vessel morphogenesis
Danio rerio, ZFIN single-gene phenotypes, by affected structure or process

The process in which the anatomical structures of lymph vessels are generated and organized. The lymph vessel is the vasculature carrying lymph.

Identifier: GO:0036303
Parent terms: is a anatomical structure morphogenesis; part of lymph vessel development
Child terms with annotated genes: lymphangiogenesis (22); lymphatic endothelial cell migration (2)
Aspect: biological process

Genes whose perturbation gives this phenotype (2):
- flt4 (fms related receptor tyrosine kinase 4): (disrupted) y1Tg + MO3-flt4 ZDB-PUB-121206-7
- rasgrp4 (RAS guanyl releasing protein 4): (disrupted) y1Tg + MO2-rasgrp4 ZDB-PUB-121206-7; (disrupted) y1Tg + MO1-rasgrp4 ZDB-PUB-121206-7

Further genes annotated to more specific terms (23):
- notch2 (notch receptor 2)
- vegfc (vascular endothelial growth factor c)
- stab2 (stabilin 2)
- itga9 (integrin subunit alpha 9)
- prox3 (prospero homeobox 3)
- prkd1 (protein kinase D1)
- mir30a (microRNA 30a)
- mir126a (microRNA 126a)
- prox1a (prospero homeobox 1a)
- sox18 (SRY-box transcription factor 18)
- psen1 (presenilin 1)
- dcc (DCC netrin 1 receptor)
- lpar1 (lysophosphatidic acid receptor 1)
- notch1b (notch receptor 1b)
- stab1 (stabilin 1)
- ccbe1 (collagen and calcium binding EGF domains 1)
- svep1 (sushi, von Willebrand factor type A, EGF and pentraxin domain containing 1)
- mafba (MAF bZIP transcription factor Ba)
- mcamb (melanoma cell adhesion molecule b)
- hoxc9a (homeobox C9a)
- ptger3 (prostaglandin E receptor 3 (subtype EP3))
- etsrp (ETS1-related protein)
- dll4 (delta like canonical Notch ligand 4)
